Organism: Homo sapiens
Source: Harmonizome dataset Pathway Commons Protein-Protein Interactions
Set type: interacting protein
Association: protein-protein associations from low-throughput or high-throughput protein-protein interaction data
Measurement: association by data aggregation

Genes (147):
- ABRAXAS2 (abraxas 2, BRISC complex subunit)
- AGO1 (argonaute RISC component 1)
- AGO2 (argonaute RISC catalytic component 2)
- AHSA1 (activator of HSP90 ATPase activity 1)
- AKAP1 (A-kinase anchoring protein 1)
- AMOT (angiomotin)
- AMOTL1 (angiomotin like 1)
- AMOTL2 (angiomotin like 2)
- ANKMY2 (ankyrin repeat and MYND domain containing 2)
- ARAF (A-Raf proto-oncogene, serine/threonine kinase)
- ARCN1 (archain 1 coat protein complex I subunit delta)
- ATG12 (autophagy related 12)
- ATG3 (autophagy related 3)
- ATG5 (autophagy related 5)
- AURKB (aurora kinase B)
- BABAM1 (BRISC and BRCA1 A complex member 1)
- BABAM2 (BRISC and BRCA1 A complex member 2)
- BRCC3 (BRCA1/BRCA2-containing complex subunit 3)
- BUB3 (BUB3 mitotic checkpoint protein)
- CACYBP (calcyclin binding protein)
- CCDC6 (coiled-coil domain containing 6)
- CDC37 (cell division cycle 37, HSP90 cochaperone)
- CDC37L1 (cell division cycle 37 like 1, HSP90 cochaperone)
- CDC7 (cell division cycle 7)
- CDK11A (cyclin dependent kinase 11A)
- CDK4 (cyclin dependent kinase 4)
- CDK9 (cyclin dependent kinase 9)
- CHORDC1 (cysteine and histidine rich domain containing 1)
- CHUK (component of inhibitor of nuclear factor kappa B kinase complex)
- COL18A1 (collagen type XVIII alpha 1 chain)
- COPG1 (coat protein complex I subunit gamma 1)
- CPVL (carboxypeptidase vitellogenic like)
- CRKL (CRK like proto-oncogene, adaptor protein)
- CUL3 (cullin 3)
- DCAF4 (DDB1 and CUL4 associated factor 4)
- DDIT3 (DNA damage inducible transcript 3)
- DNAJB6 (DnaJ heat shock protein family (Hsp40) member B6)
- DNMT1 (DNA methyltransferase 1)
- DOCK7 (dedicator of cytokinesis 7)
- DPP3 (dipeptidyl peptidase 3)
- EGLN1 (egl-9 family hypoxia inducible factor 1)
- EIF4B (eukaryotic translation initiation factor 4B)
- ERP44 (endoplasmic reticulum protein 44)
- ETF1 (eukaryotic translation termination factor 1)
- FASN (fatty acid synthase)
- FBXO38 (F-box protein 38)
- FKBP5 (FKBP prolyl isomerase 5)
- GET4 (guided entry of tail-anchored proteins factor 4)
- GINS2 (GINS complex subunit 2)
- GINS4 (GINS complex subunit 4)
- GLMN (glomulin)
- GMPS (guanosine monophosphate synthase)
- GTF2I (general transcription factor IIi)
- GTPBP8 (GTP binding protein 8)
- HLTF (helicase like transcription factor)
- HSP90AA1 (heat shock protein 90 alpha family class A member 1)
- HSP90AB1 (heat shock protein 90 alpha family class B member 1)
- HSPA4 (heat shock protein family A (Hsp70) member 4)
- HSPA4L (heat shock protein family A (Hsp70) member 4 like)
- HSPH1 (heat shock protein family H (Hsp110) member 1)
- HUWE1 (HECT, UBA and WWE domain containing E3 ubiquitin protein ligase 1)
- HYOU1 (hypoxia up-regulated 1)
- IKBKG (inhibitor of nuclear factor kappa B kinase regulatory subunit gamma)
- ILK (integrin linked kinase)
- KEAP1 (kelch like ECH associated protein 1)
- KIF3A (kinesin family member 3A)
- KIFBP (kinesin family binding protein)
- LATS1 (large tumor suppressor kinase 1)
- LIN7C (lin-7 cell polarity scaffold C)
- LRRC40 (leucine rich repeat containing 40)
- MAD2L1 (mitotic arrest deficient 2 like 1)
- MAZ (MYC associated zinc finger protein)
- MCM2 (minichromosome maintenance complex component 2)
- MCM3 (minichromosome maintenance complex component 3)
- MCM4 (minichromosome maintenance complex component 4)
- MCM5 (minichromosome maintenance complex component 5)
- MCM6 (minichromosome maintenance complex component 6)
- MCM7 (minichromosome maintenance complex component 7)
- MCM8 (minichromosome maintenance 8 homologous recombination repair factor)
- MCM9 (minichromosome maintenance 9 homologous recombination repair factor)
- MPDZ (multiple PDZ domain crumbs cell polarity complex component)
- NF2 (NF2, moesin-ezrin-radixin like (MERLIN) tumor suppressor)
- NIBAN2 (niban apoptosis regulator 2)
- NIPSNAP2 (nipsnap homolog 2)
- NR3C1 (nuclear receptor subfamily 3 group C member 1)
- NRF1 (nuclear respiratory factor 1)
- NUDC (nuclear distribution C, dynein complex regulator)
- NUDCD3 (NudC domain containing 3)
- NUP98 (nucleoporin 98 and 96 precursor)
- ORC3 (origin recognition complex subunit 3)
- PALS1 (protein associated with LIN7 1, MAGUK p55 family member)
- PATJ (PATJ crumbs cell polarity complex component)
- PDCD2 (programmed cell death 2)
- PDHA1 (pyruvate dehydrogenase E1 subunit alpha 1)
- PFAS (phosphoribosylformylglycinamidine synthase)
- PGAM5 (PGAM family member 5, mitochondrial serine/threonine protein phosphatase)
- PLOD3 (procollagen-lysine,2-oxoglutarate 5-dioxygenase 3)
- PNPLA2 (patatin like domain 2, triacylglycerol lipase)
- PPIL4 (peptidylprolyl isomerase like 4)
- PPM1G (protein phosphatase, Mg2+/Mn2+ dependent 1G)
- PPP1CA (protein phosphatase 1 catalytic subunit alpha)
- PTGES3 (prostaglandin E synthase 3)
- PTPN14 (protein tyrosine phosphatase non-receptor type 14)
- PYGL (glycogen phosphorylase L)
- RADX (RPA1 related single stranded DNA binding protein, X-linked)
- RAE1 (ribonucleic acid export 1)
- RAPGEF2 (Rap guanine nucleotide exchange factor 2)
- RAPGEF6 (Rap guanine nucleotide exchange factor 6)
- RBM45 (RNA binding motif protein 45)
- RPRD1A (regulation of nuclear pre-mRNA domain containing 1A)
- SASS6 (SAS-6 centriolar assembly protein)
- SCML2 (Scm polycomb group protein like 2)
- SLK (STE20 like kinase)
- SMC3 (structural maintenance of chromosomes 3)
- SQSTM1 (sequestosome 1)
- SRP68 (signal recognition particle 68)
- STUB1 (STIP1 homology and U-box containing protein 1)
- SUGT1 (SGT1 assembly cochaperone of MIS12 kinetochore complex)
- SUMO2 (small ubiquitin like modifier 2)
- TEAD3 (TEA domain transcription factor 3)
- TECPR1 (tectonin beta-propeller repeat containing 1)
- TEDC1 (tubulin epsilon and delta complex 1)
- TMEM160 (transmembrane protein 160)
- TP53BP2 (tumor protein p53 binding protein 2)
- TRAPPC11 (trafficking protein particle complex subunit 11)
- TRAPPC12 (trafficking protein particle complex subunit 12)
- TRAPPC8 (trafficking protein particle complex subunit 8)
- TRIP12 (thyroid hormone receptor interactor 12)
- TSC22D4 (TSC22 domain family member 4)
- TTC4 (tetratricopeptide repeat domain 4)
- TUBA1A (tubulin alpha 1a)
- UBC (ubiquitin C)
- UBD (ubiquitin like modifier D)
- USP14 (ubiquitin specific peptidase 14)
- USP19 (ubiquitin specific peptidase 19)
- USP7 (ubiquitin specific peptidase 7)
- VWA8 (von Willebrand factor A domain containing 8)
- WBP2 (WW domain binding protein 2)
- XPOT (exportin for tRNA)
- YAP1 (Yes1 associated transcriptional regulator)
- YLPM1 (YLP motif containing 1)
- YWHAB (tyrosine 3-monooxygenase/tryptophan 5-monooxygenase activation protein beta)
- YWHAE (tyrosine 3-monooxygenase/tryptophan 5-monooxygenase activation protein epsilon)
- YWHAG (tyrosine 3-monooxygenase/tryptophan 5-monooxygenase activation protein gamma)
- YWHAH (tyrosine 3-monooxygenase/tryptophan 5-monooxygenase activation protein eta)
- YWHAQ (tyrosine 3-monooxygenase/tryptophan 5-monooxygenase activation protein theta)
- ZNF207 (zinc finger protein 207)

Gene set: MCMBP
minichromosome maintenance complex binding protein. This gene encodes a protein which is a component of the hexameric minichromosome maintenance (MCM) complex which regulates initiation and elongation of DNA. Multiple transcript variants encoding different isoforms have been found for this gene. [provided by RefSeq, Jan 2012] (NCBI Entrez Gene Database, 79892)
Link: http://www.ncbi.nlm.nih.gov/gene/79892
